Organism: Xenopus tropicalis
Source: Alliance of Genome Resources disease annotations
Evidence codes: IEA electronic annotation

Associated genes (1):
- psat1 (phosphoserine aminotransferase 1): implicated via orthology, IEA based on PSAT1 (Hsa), SER1 (Sce)

Disease: Neu-Laxova syndrome 2
A serine deficiency that is characterized by multiple fatal malformations including ichthyosis, microcephaly, central nervous system abnormalities, limb deformities, intrauterine growth restriction, proptosis, anasarca, and micrognathia, and has material basis in autosomal recessive inheritance of mutation in the PSAT1 gene on chromosome 9q21.1, causing issues producing the amino acid serine.
Identifier: DOID:0080075
Parent terms: is a serine deficiency; is a Multiple Abnormalities
